Phenotype: Urethral stenosis
Species: Homo sapiens
Database: Human Phenotype Ontology gene annotations
Description: Abnormal narrowing of the urethra.
Identifier: HP:0008661
Synonyms: Narrowing of the urethra
Parent terms: is a Urethral obstruction
Child terms with annotated genes: Urethral stricture (17); Male urethral meatus stenosis (5)

Genes with this phenotype in their diseases (41):
- ACD (ACD shelterin complex subunit and telomerase recruitment factor): Dyskeratosis congenita (ORPHA:1775, frequent)
- BAZ1B (bromodomain adjacent to zinc finger domain 1B): Williams syndrome (ORPHA:904, occasional)
- BNC2 (basonuclin zinc finger protein 2): lower urinary tract obstruction, congenital (OMIM:618612, 4/10); Posterior urethral valve (ORPHA:93110, very rare)
- BUD23 (BUD23 rRNA methyltransferase and ribosome maturation factor): Williams syndrome (ORPHA:904, occasional)
- CLIP2 (CAP-Gly domain containing linker protein 2): Williams syndrome (ORPHA:904, occasional)
- CTC1 (CST telomere replication complex component 1): Dyskeratosis congenita (ORPHA:1775, frequent)
- DKC1 (dyskerin pseudouridine synthase 1): Dyskeratosis congenita (ORPHA:1775, frequent); dyskeratosis congenita, X-linked (OMIM:305000)
- DNAJC30 (DnaJ heat shock protein family (Hsp40) member C30): Williams syndrome (ORPHA:904, occasional)
- EIF4H (eukaryotic translation initiation factor 4H): Williams syndrome (ORPHA:904, occasional)
- ELN (elastin): Williams syndrome (ORPHA:904, occasional); Williams-Beuren syndrome (OMIM:194050, frequent)
- FERMT1 (FERM domain containing kindlin 1): Kindler syndrome (OMIM:173650, 4/22)
- FKBP6 (FKBP prolyl isomerase family member 6 (inactive)): Williams syndrome (ORPHA:904, occasional)
- FLNA (filamin A): Frontometaphyseal dysplasia (ORPHA:1826, frequent)
- GTF2I (general transcription factor IIi): Williams syndrome (ORPHA:904, occasional)
- GTF2IRD1 (GTF2I repeat domain containing 1): Williams syndrome (ORPHA:904, occasional)
- GTF2IRD2 (GTF2I repeat domain containing 2): Williams syndrome (ORPHA:904, occasional)
- ITGB4 (integrin subunit beta 4): epidermolysis bullosa, junctional 5A, intermediate (OMIM:619816, 1/1)
- LIMK1 (LIM domain kinase 1): Williams syndrome (ORPHA:904, occasional)
- MAP3K7 (mitogen-activated protein kinase kinase kinase 7): Frontometaphyseal dysplasia (ORPHA:1826, frequent)
- METTL27 (methyltransferase like 27): Williams syndrome (ORPHA:904, occasional)
- MLXIPL (MLX interacting protein like): Williams-Beuren syndrome (OMIM:194050, frequent)
- NCF1 (neutrophil cytosolic factor 1): Williams syndrome (ORPHA:904, occasional)
- NHP2 (NHP2 ribonucleoprotein): Dyskeratosis congenita (ORPHA:1775, frequent)
- NOP10 (NOP10 ribonucleoprotein): Dyskeratosis congenita (ORPHA:1775, frequent)
- NPM1 (nucleophosmin 1): Dyskeratosis congenita (ORPHA:1775, frequent)
- PARN (poly(A)-specific ribonuclease): Dyskeratosis congenita (ORPHA:1775, frequent)
- RFC2 (replication factor C subunit 2): Williams syndrome (ORPHA:904, occasional)
- RIN2 (Ras and Rab interactor 2): RIN2 syndrome (OMIM:613075, 1/3)
- RTEL1 (regulator of telomere elongation helicase 1): Dyskeratosis congenita (ORPHA:1775, frequent)
- STX1A (syntaxin 1A): Williams syndrome (ORPHA:904, occasional)
- TBL2 (transducin beta like 2): Williams syndrome (ORPHA:904, occasional)
- TBX1 (T-box transcription factor 1): 22q11.2 duplication syndrome (ORPHA:1727, occasional)
- TERC (telomerase RNA component): Dyskeratosis congenita (ORPHA:1775, frequent)
- TERT (telomerase reverse transcriptase): Dyskeratosis congenita (ORPHA:1775, frequent)
- TINF2 (TERF1 interacting nuclear factor 2): dyskeratosis congenita, autosomal dominant 3 (OMIM:613990, 1/12); Dyskeratosis congenita (ORPHA:1775, frequent)
- TMEM270 (transmembrane protein 270): Williams syndrome (ORPHA:904, occasional)
- TP63 (tumor protein p63): ectrodactyly, ectodermal dysplasia, and cleft lip-palate syndrome 3 (OMIM:604292)
- TYMS (thymidylate synthetase): Dyskeratosis congenita (ORPHA:1775, frequent)
- USB1 (U6 snRNA biogenesis phosphodiesterase 1): Dyskeratosis congenita (ORPHA:1775, frequent)
- VPS37D (VPS37D subunit of ESCRT-I): Williams syndrome (ORPHA:904, occasional)
- WRAP53 (WD repeat containing antisense to TP53): Dyskeratosis congenita (ORPHA:1775, frequent)

Further genes annotated to more specific terms (18):
LAMB3, CDC45, MMP1, COL7A1, ITGA6, PTPRF, MKKS, LAMC2, MED25, ZMYM2, SIN3A, FLT4, LAMA3, POLA1, PKP1, PLEC, SPRED1, KDM6B
